PD128610
Homo sapiens, Probes & Drugs

Targets (6):
- PRSS2 (serine protease 2): biochemical pActivity 5.98
- PRSS1 (serine protease 1): biochemical pActivity 5.98
- PRSS3 (serine protease 3): biochemical pActivity 5.98
- F2 (coagulation factor II, thrombin): biochemical pActivity 5.92
- F10 (coagulation factor X): biochemical pActivity 5.63
- F7 (coagulation factor VII): biochemical pActivity 8.77
